glutathione gamma-glutamylcysteinyltransferase activity
Schizosaccharomyces pombe, Gene Ontology annotations

Catalysis of the reaction: glutathione + Glu(-Cys)(n)-Gly = Gly + Glu(-Cys)(n+1)-Gly.

Identifier: GO:0016756
Parent terms: is a aminoacyltransferase activity
Aspect: molecular function
Evidence codes: IBA biological aspect of ancestor; IDA direct assay; IEA electronic annotation; IMP mutant phenotype

Genes annotated directly (1):
- pcs2 (phytochelatin synthetase): enables, IDA PMID:10368185; IDA PMID:10369673; IMP PMID:10369673; IMP PMID:12905027; 2 more
